Cell type: Infundibulum, Skin
Species: Mus musculus
Database: singleCellBase
Papers: Defining the Design Principles of Skin Epidermis Postnatal Growth
Tissue: Skin

Markers, PMID 32259486 (3):
- Krt17 (keratin 17)
- Krt79 (keratin 79)
- Sox9 (SRY (sex determining region Y)-box 9)
